# GO0006954 inflammatory response

Organism: Mus musculus
Source: miEAA, miRWalk GO mature

microRNAs (43):
mmu-let-7b-5p, mmu-let-7e, mmu-let-7e-5p, mmu-miR-101a-3p, mmu-miR-122-5p, mmu-miR-124-3p, mmu-miR-125b-5p, mmu-miR-136-5p, mmu-miR-138-5p, mmu-miR-142a-3p, mmu-miR-146a-5p, mmu-miR-148a-3p, mmu-miR-149-5p, mmu-miR-155-5p, mmu-miR-15a-5p, mmu-miR-185-5p, mmu-miR-190a-5p, mmu-miR-199a-3p, mmu-miR-19b-3p, mmu-miR-221-3p, mmu-miR-222-3p, mmu-miR-223-3p, mmu-miR-24-3p, mmu-miR-27a-3p, mmu-miR-297a-5p,
mmu-miR-298-5p, mmu-miR-301b-3p, mmu-miR-30e-5p, mmu-miR-324-3p, mmu-miR-339-5p, mmu-miR-340-5p, mmu-miR-34b-5p, mmu-miR-351-5p, mmu-miR-362-5p, mmu-miR-425-5p, mmu-miR-466l-3p, mmu-mir-483, mmu-miR-494-3p, mmu-miR-541-5p, mmu-miR-709, mmu-miR-758-3p, mmu-miR-7b-5p, mmu-miR-9-5p
